GO term: transcription by RNA polymerase III
Species: Xenopus laevis
Database: Gene Ontology annotations
Description: The synthesis of RNA from a DNA template by RNA polymerase III, originating at an RNAP III promoter.
Identifier: GO:0006383
Synonyms: transcription from Pol III promoter; transcription from RNA polymerase III promoter
Parent terms: is a DNA-templated transcription
Child terms with annotated genes: transcription initiation at RNA polymerase III promoter (5); tRNA transcription by RNA polymerase III (1)
Aspect: biological process
Evidence codes: IEA electronic annotation; ISS sequence or structural similarity

Genes annotated directly (1):
- tbp.L (TATA-box binding protein L homeolog): acts upstream of or within, ISS

Genes annotated directly: acts upstream of or within, IEA (8):
- polr3gl.L (polymerase (RNA) III (DNA directed) polypeptide G (32kD)-like L homeolog)
- polr3d.L (polymerase (RNA) III (DNA directed) polypeptide D, 44kDa L homeolog)
- polr3g.L (polymerase (RNA) III (DNA directed) polypeptide G (32kD) L homeolog)
- polr3b.S (polymerase (RNA) III (DNA directed) polypeptide B S homeolog)
- gtf3c3.S (general transcription factor IIIC subunit 3 S homeolog)
- gtf3c6.L (general transcription factor IIIC subunit 6 L homeolog)
- polr3f.L (polymerase (RNA) III (DNA directed) polypeptide F, 39 kDa L homeolog)
- polr3k.S (polymerase (RNA) III (DNA directed) polypeptide K, 12.3 kDa S homeolog)

Further genes annotated to more specific terms (6):
- crcp.S (CGRP receptor component S homeolog)
- gtf3c4.L (general transcription factor IIIC subunit 4 L homeolog)
- gtf3c5.S (general transcription factor IIIC subunit 5 S homeolog)
- snapc5.L (small nuclear RNA activating complex polypeptide 5 L homeolog)
- snapc5.S (small nuclear RNA activating complex polypeptide 5 S homeolog)
- znf143.S (zinc finger protein 143 S homeolog)
